Organism: Gallus gallus
Source: Gene Ontology annotations
Aspect: cellular component
Evidence codes: IBA biological aspect of ancestor; IEA electronic annotation

Genes annotated directly (2):
- BAZ2A (bromodomain adjacent to zinc finger domain 2A): part of, IBA
- SMARCA5 (SWI/SNF related, matrix associated, actin dependent regulator of chromatin, subfamily a, member 5): part of, IEA

GO term: NoRC complex
An ISWI complex that contains an ATPase subunit of the ISWI family (specifically SNF2H in mammals, which contain two ISWI homologs) and a Tip5 homolog. In mammals, NoRC is involved in regulation of transcription from RNAP I and RNA polymerase III promoters.
Identifier: GO:0090536
Parent terms: is a ISWI-type complex
